Organism: Homo sapiens
Source: Harmonizome dataset CTD Gene-Chemical Interactions
Set type: chemical
Association: gene-chemical associations by manual literature curation
Measurement: association by literature curation

Genes (7):
GSTP1, GSR, EPHA1, NQO1, GPX1, CAT, NFE2L2

Gene list: Benzopyrans
Link: http://ctdbase.org/detail.go?type=chem&acc=D001578
